OTX2 human tf ARCHS4 coexpression
Homo sapiens, Enrichr library ARCHS4 TFs Coexp

Set type: genes whose expression correlates most with the named gene across public RNA-seq samples
Resource: http://amp.pharm.mssm.edu/archs4

Genes (299):
ACTL8, KCNK9, PCP4L1, RBM46, RPL9, ZNF730, KLHDC8B, RSPO2, TMSB15A, MTA3, ZAR1, DPPA3, DMRTB1, GPR39, FEZF1, OTX1, ARL4D, TUBB8P6, TICRR, DPPA3P2, ASTL, USP2, KPNA7, SALL4, TCL1A,
PPRC1, NLRP2, CALCR, TRPM3, SSBP3, MRPL22, MEST, RP1-253B10.1, AC226119.4, SRP14, SOHLH2, TPBG, BTG4, FAM222B, SNRPE, CCNG1, IQUB, NAA11, H4C3, UNC13C, BMP6, NLRP9, NCAPD2P1, LEFTY2, MKRN6P,
ZIC3, PADI6, AURKA, IGF2BP3, DLK1, IGF2BP1, SH2D4A, LRIG3, TUBB8, CRIPTO, DYNLT2B, NLRP5, KHDC3L, PTTG1, UBL5, SLIT2, SLC6A5, PLCH1, JARID2, SAXO1, ZNF840P, OOSP1, GULP1, NLRP13, DMRTA1,
HAP1, DPPA5, EZHIP, NLRP14, ZNF462, UCMA, BMP15, ZIC2, PABPN1L, RPL6P2, ZP2, PRTG, TMEM74, FAM13A, SUPT20HL2, SLC38A8, CRYZL1, SPRY1, HES1, EPHA7, ERBB4, FGF17, DNAI7, GEMIN5, MIXL1,
IL17RD, ZP1, DAAM1, H1-8, SDK2, TET3, DNMT1, TENT4A, CDK7, ACCSL, CYP26A1, ZNF280C, EFS, REC114, SVOPL, PIWIL3, RPL37A, DLGAP5, TUBB8P9, GABRR3, CACHD1, SEM1, TUBB7P, MTMR3, RBIS,
MIS18A, TUBB8B, LGI1, COXFA4, ZNF618, CDH2, RNF38, RSPO1, TCEAL8, COL26A1, H1-1, RCN2, UBE2Q2, DPY30, SPDL1, EIF4E1B, OR8G5, SLC35G1, GDF9, TMEM132C, SKP2, ZNF155, TUBB8P8, DNMT3A, SOX21,
ZSWIM3, MFAP2, NLRP4, GSC, PAXIP1, CEP78, PLEKHA5, HDAC2, CKS2, SNRPF, CCNJ, COX7C, TCEAL9, RPL41, C11orf40, TUBB8P10, SNRPB2, GPR37, CDO1, LAPTM4B, RPL35A, CECR2, CENPV, PDE6C, OLFM3,
ACVR2B, OOEP, MSX1, FZD5, POU2F1, PDCL3, NLRP11, PAIP1, NBEAL1, BOD1, NLRP8, ADAD1, HTR2C, TECTA, PROSER1, GNB3, PRDM16, GRPR, PSIP1, SLC2A3, SUMO2, SALL3, TSPAN6, PNLDC1, COMMD6,
ARID3B, PDE8B, CFAP96, SIX3, ZP3, SASS6, HPF1, IWS1, DCDC2, IGDCC3, IPO8, NANOS1, NR6A1, TRIM24, CCDC27, ARMC2, RP11-723O4.6, OOSP2, ESRP1, ZNF215, RPL13A, TMEM98, GPHA2, COL4A6, CFAP58,
TRIM77, RPL21, TPRXL, GNA14, ZIC5, LMX1A, UNKL, H3-3A, SIN3A, TCF7L1, SALL2, FAM220A, CCDC15, FZD3, RNF34, HNRNPA1, TMSB15B, CCNYL1, SOX2, ARL3, CHEK1, ARB2BP, ALG1L15P, RPL15, FZD7,
BCL2L10, HNRNPA1P8, TDRD1, ZNF738, SERINC5, RPS27, CCNB3, TUBB8P11, FRZB, CNN3, ZAR1L, ZNF521, SINHCAF, DIPK2A, MDK, FGFR2, HMGN3, ZP4, CUL5, B3GNT2, TET1, CER1, RP3-454G6.2, RBMX2, LRRN1,
HIC2, CCKBR, WEE2, TUBBP5, ZIC4, TLE6, IMPG2, SLC39A10, EBLN1, EPB41L5, SPDYC, KDM1B, AC010091.1, RBPMS2, FAM228A, GTF2A1L, NPM2, ALDH7A1, RPL31, BEX3, SKIDA1, CNTNAP2, HSF2BP, ESCO2
